Disease: retinitis pigmentosa 78
Species: Homo sapiens
Database: Alliance of Genome Resources disease annotations
Description: A retinitis pigmentosa characterized by central visual disturbance, visual field defects, and nyctalopia that has material basis in homozygous or compound heterozygous mutation in the ARHGEF18 gene on chromosome 19p13.
Identifier: DOID:0061113
Synonyms: RP78
Parent terms: is a autosomal recessive disease; is a retinitis pigmentosa
Evidence codes: IAGP association of genotype and phenotype

Associated genes (1):
- ARHGEF18 (Rho/Rac guanine nucleotide exchange factor 18): implicated, IAGP
